Organism: Homo sapiens
Source: Human Protein Atlas

Genes (108):
- ADARB2 (adenosine deaminase RNA specific B2 (inactive)): (cell type enhanced, 583.2 nCPM)
- ALDH1A3 (aldehyde dehydrogenase 1 family member A3): (cell type enhanced, 273.3 nCPM)
- ALKAL1 (ALK and LTK ligand 1): (cell type enhanced, 5.0 nCPM)
- AMTN (amelotin): (cell type enhanced, 37.8 nCPM)
- ATP6V1B1 (ATPase H+ transporting V1 subunit B1): (cell type enhanced, 19.1 nCPM)
- ATP6V1C2 (ATPase H+ transporting V1 subunit C2): (cell type enhanced, 144.8 nCPM)
- BARX1 (BARX homeobox 1): (cell type enhanced, 3.7 nCPM)
- BMAL2 (basic helix-loop-helix ARNT like 2): (cell type enhanced, 125.7 nCPM)
- CAMK1G (calcium/calmodulin dependent protein kinase IG): (cell type enhanced, 39.1 nCPM)
- CCL28 (C-C motif chemokine ligand 28): (cell type enhanced, 235.8 nCPM)
- CD101 (CD101 molecule): (cell type enhanced, 16.9 nCPM)
- CDH3 (cadherin 3): (cell type enhanced, 274.7 nCPM)
- CHST9 (carbohydrate sulfotransferase 9): (cell type enhanced, 468.2 nCPM)
- CLDN8 (claudin 8): (cell type enhanced, 33.6 nCPM)
- COL17A1 (collagen type XVII alpha 1 chain): (cell type enhanced, 163.2 nCPM)
- COL7A1 (collagen type VII alpha 1 chain): (cell type enhanced, 37.0 nCPM)
- CPSF4L (cleavage and polyadenylation specific factor 4 like): (cell type enhanced, 16.9 nCPM)
- CXCL3 (C-X-C motif chemokine ligand 3): (cell type enhanced, 306.4 nCPM)
- CYP4X1 (cytochrome P450 family 4 subfamily X member 1): (cell type enhanced, 64.6 nCPM)
- DDIT4L (DNA damage inducible transcript 4 like): (cell type enhanced, 20.4 nCPM)
- DEFB1 (defensin beta 1): (cell type enhanced, 1425.1 nCPM)
- DLK2 (delta like non-canonical Notch ligand 2): (cell type enhanced, 33.9 nCPM)
- DYRK3 (dual specificity tyrosine phosphorylation regulated kinase 3): (cell type enhanced, 89.8 nCPM)
- EFNB2 (ephrin B2): (cell type enhanced, 181.9 nCPM)
- ELOVL7 (ELOVL fatty acid elongase 7): (cell type enhanced, 185.4 nCPM)
- ENSG00000254979: (cell type enhanced, 6.3 nCPM)
- ENSG00000273088: (cell type enhanced, 14.9 nCPM)
- ENSG00000289697: (cell type enhanced, 1.5 nCPM)
- ENSG00000289700: (cell type enhanced, 29.8 nCPM)
- ESM1 (endothelial cell specific molecule 1): (cell type enhanced, 5.0 nCPM)
- EYA2 (EYA transcriptional coactivator and phosphatase 2): (cell type enhanced, 743.2 nCPM)
- FHIP1A (FHF complex subunit HOOK interacting protein 1A): (cell type enhanced, 1230.6 nCPM)
- FOXC1 (forkhead box C1): (cell type enhanced, 220.8 nCPM)
- FOXC2 (forkhead box C2): (cell type enhanced, 16.2 nCPM)
- FOXL1 (forkhead box L1): (cell type enhanced, 2.1 nCPM)
- FOXQ1 (forkhead box Q1): (cell type enhanced, 129.0 nCPM)
- FST (follistatin): (cell type enhanced, 47.0 nCPM)
- FUT2 (fucosyltransferase 2 (H blood group)): (cell type enhanced, 119.7 nCPM)
- GALNT5 (polypeptide N-acetylgalactosaminyltransferase 5): (cell type enhanced, 102.4 nCPM)
- GPR12 (G protein-coupled receptor 12): (cell type enhanced, 8.8 nCPM)
- HIVEP2 (HIVEP zinc finger 2): (cell type enhanced, 708.2 nCPM)
- IFFO2 (intermediate filament family orphan 2): (cell type enhanced, 155.2 nCPM)
- IL19 (interleukin 19): (cell type enhanced, 17.2 nCPM)
- IL20 (interleukin 20): (group enriched, 15.9 nCPM)
- IRX1 (iroquois homeobox 1): (cell type enhanced, 25.4 nCPM)
- IRX2 (iroquois homeobox 2): (cell type enhanced, 104.3 nCPM)
- IRX4 (iroquois homeobox 4): (cell type enhanced, 21.0 nCPM)
- ISL2 (ISL LIM homeobox 2): (cell type enhanced, 2.9 nCPM)
- ITGA2 (integrin subunit alpha 2): (cell type enhanced, 470.7 nCPM)
- ITGA6 (integrin subunit alpha 6): (cell type enhanced, 674.1 nCPM)
- ITGB4 (integrin subunit beta 4): (cell type enhanced, 319.2 nCPM)
- JAG2 (jagged canonical Notch ligand 2): (cell type enhanced, 37.9 nCPM)
- KCNK5 (potassium two pore domain channel subfamily K member 5): (cell type enhanced, 80.0 nCPM)
- KRT17 (keratin 17): (cell type enhanced, 1414.2 nCPM)
- KRT86 (keratin 86): (cell type enhanced, 131.2 nCPM)
- LAMB3 (laminin subunit beta 3): (cell type enhanced, 601.5 nCPM)
- LCN2 (lipocalin 2): (cell type enhanced, 2566.4 nCPM)
- LHFPL7 (LHFPL tetraspan subfamily member 7): (cell type enhanced, 5.4 nCPM)
- LOXL4 (lysyl oxidase like 4): (cell type enhanced, 60.9 nCPM)
- LTBP2 (latent transforming growth factor beta binding protein 2): (cell type enhanced, 61.3 nCPM)
- MATN4 (matrilin 4): (cell type enhanced, 5.8 nCPM)
- MCC (MCC regulator of Wnt signaling pathway): (cell type enhanced, 463.7 nCPM)
- MET (MET proto-oncogene, receptor tyrosine kinase): (cell type enhanced, 520.8 nCPM)
- MMP13 (matrix metallopeptidase 13): (cell type enhanced, 1.6 nCPM)
- MMP7 (matrix metallopeptidase 7): (cell type enhanced, 607.4 nCPM)
- MXRA5 (matrix remodeling associated 5): (cell type enhanced, 33.9 nCPM)
- MYMX (myomixer, myoblast fusion factor): (cell type enhanced, 1.4 nCPM)
- NFATC1 (nuclear factor of activated T cells 1): (cell type enhanced, 129.4 nCPM)
- NKX2-3 (NK2 homeobox 3): (cell type enhanced, 23.5 nCPM)
- NT5DC3 (5'-nucleotidase domain containing 3): (cell type enhanced, 163.0 nCPM)
- OSMR (oncostatin M receptor): (cell type enhanced, 481.6 nCPM)
- OTX1 (orthodenticle homeobox 1): (cell type enhanced, 9.2 nCPM)
- PER2 (period circadian regulator 2): (cell type enhanced, 290.3 nCPM)
- PHLDB2 (pleckstrin homology like domain family B member 2): (cell type enhanced, 479.7 nCPM)
- PKP2 (plakophilin 2): (cell type enhanced, 268.1 nCPM)
- PMEPA1 (prostate transmembrane protein, androgen induced 1): (cell type enhanced, 296.8 nCPM)
- PMF1-BGLAP (PMF1-BGLAP readthrough): (cell type enhanced, 7.0 nCPM)
- PPARGC1A (PPARG coactivator 1 alpha): (cell type enhanced, 549.9 nCPM)
- PRKCG (protein kinase C gamma): (cell type enhanced, 52.0 nCPM)
- PRRG3 (proline rich and Gla domain 3): (cell type enhanced, 4.9 nCPM)
- PTGFRN (prostaglandin F2 receptor inhibitor): (cell type enhanced, 91.9 nCPM)
- PYGB (glycogen phosphorylase B): (cell type enhanced, 187.8 nCPM)
- RARRES1 (retinoic acid receptor responder 1): (cell type enhanced, 994.8 nCPM)
- RUNX1 (RUNX family transcription factor 1): (cell type enhanced, 1411.7 nCPM)
- SAA2-SAA4 (SAA2-SAA4 readthrough): (cell type enhanced, 38.9 nCPM)
- SCNN1G (sodium channel epithelial 1 subunit gamma): (cell type enhanced, 70.6 nCPM)
- SCPEP1 (serine carboxypeptidase 1): (cell type enhanced, 264.2 nCPM)
- SEMA4A (semaphorin 4A): (cell type enhanced, 646.3 nCPM)
- SIX2 (SIX homeobox 2): (cell type enhanced, 20.1 nCPM)
- SLC25A44 (solute carrier family 25 member 44): (cell type enhanced, 170.6 nCPM)
- SLC26A9 (solute carrier family 26 member 9): (cell type enhanced, 16.3 nCPM)
- SLC4A11 (solute carrier family 4 member 11): (cell type enhanced, 39.9 nCPM)
- SLITRK6 (SLIT and NTRK like family member 6): (cell type enhanced, 39.9 nCPM)
- SULT1E1 (sulfotransferase family 1E member 1): (cell type enhanced, 25.4 nCPM)
- TAS1R2 (taste 1 receptor member 2): (group enriched, 4.0 nCPM)
- TFCP2L1 (transcription factor CP2 like 1): (cell type enhanced, 1409.5 nCPM)
- TG (thyroglobulin): (cell type enhanced, 100.5 nCPM)
- TGFB2 (transforming growth factor beta 2): (cell type enhanced, 173.4 nCPM)
- TLX1 (T cell leukemia homeobox 1): (cell type enhanced, 8.6 nCPM)
- TNC (tenascin C): (cell type enhanced, 174.7 nCPM)
- TNS4 (tensin 4): (cell type enhanced, 401.9 nCPM)
- WDR72 (WD repeat domain 72): (cell type enhanced, 197.0 nCPM)
- WFDC2 (WAP four-disulfide core domain 2): (cell type enhanced, 4993.7 nCPM)
- WNT3A (Wnt family member 3A): (cell type enhanced, 9.7 nCPM)
- WNT5B (Wnt family member 5B): (cell type enhanced, 120.7 nCPM)
- WNT9A (Wnt family member 9A): (cell type enhanced, 55.7 nCPM)
- ZSCAN4 (zinc finger and SCAN domain containing 4): (cell type enhanced, 1.2 nCPM)
- ZSWIM6 (zinc finger SWIM-type containing 6): (cell type enhanced, 1985.9 nCPM)

Gene class: Elevated expression in Salivary basal cells (cell type)
